# focal segmental glomerulosclerosis 3

Organism: Drosophila melanogaster
Source: Alliance of Genome Resources disease annotations
Evidence codes: IEA electronic annotation

A focal segmental glomerulosclerosis that has material basis in loss of function mutation in the CD2AP gene on chromosome 6p12.3.

Associated genes (1):
- cindr (CIN85 and CD2AP related): implicated via orthology, IEA based on CD2AP (Hsa), Cd2ap (Mmu)

Identifier: DOID:0112245
Synonyms: CD2AP-related condition; FSGS3
Parent terms: is a autosomal genetic disease; is a focal segmental glomerulosclerosis
